# positive regulation of centriole replication

Organism: Homo sapiens
Source: Harmonizome dataset GO Biological Process Annotations 2025
Set type: biological process
Association: gene-biological process associations from curated gene annotations
Measurement: association by literature curation

Any process that activates or increases the frequency, rate or extent of centriole replication. (Gene Ontology, GO_0046601)

Genes (11):
VPS4B NUP62 CEP295 SASS6 STIL CCDC15 POC1B CEP120 PLK4 CPAP PPP1R35

Link: http://amigo.geneontology.org/amigo/term/GO:0046601
